# Rhabdoviridae Infections

Organism: Homo sapiens
Source: Rat Genome Database disease ontology annotations
Evidence codes: ISO sequence orthology

Virus diseases caused by RHABDOVIRIDAE. Important infections include RABIES; EPHEMERAL FEVER; and vesicular stomatitis.

Genes annotated directly (1):
- ATM (ATM serine/threonine kinase): ameliorates, ISO PMID:25692705

Further genes annotated to more specific terms (7):
CAMK2N1, CD274, EHMT2, NCAM1, NEFH, RIPK3, STAT2

Identifier: DOID:9008603
Synonyms: Rhabdoviridae Infection
Parent terms: is a Mononegavirales Infections
Child terms with annotated genes: rabies (4); Vesicular Stomatitis (3)
